Organism: Homo sapiens
Source: Enrichr library Rare Diseases GeneRIF Gene Lists
Set type: genes associated with a disease
Resource: https://www.ncbi.nlm.nih.gov/gene/about-generif

Genes (10):
C10orf55, MCFD2, FGA, SEC23B, F5, LMAN1L, LMAN1, F2, PLAU, F8

Set: Factor V deficiency
